# increased circulating thyroid-stimulating hormone level

Organism: Mus musculus (genes given as human orthologs)
Source: Harmonizome dataset MPO Gene-Phenotype Associations
Set type: phenotype
Association: gene-phenotype associations from phenotyping studies of knockout mice
Measurement: association by various assays depending on phenotype

greater amount in the blood of the hormone that stimulates the growth and function of the thyroid gland (Mammalian Phenotype Ontology, MP_0005122)

Genes (13):
- THRA (thyroid hormone receptor alpha)
- NCOA1 (nuclear receptor coactivator 1)
- DUOX2 (dual oxidase 2)
- NKX2-1 (NK2 homeobox 1)
- TG (thyroglobulin)
- THRB (thyroid hormone receptor beta)
- PAX8 (paired box 8)
- TPO (thyroid peroxidase)
- DIO2 (iodothyronine deiodinase 2)
- DIO3 (iodothyronine deiodinase 3)
- HOXA5 (homeobox A5)
- FOXE1 (forkhead box E1)
- TSHR (thyroid stimulating hormone receptor)

Link: http://www.informatics.jax.org/searches/Phat.cgi?id=MP:0005122
